Gene list: MP_ABNORMAL_RENAL_VASCULAR_RESISTANCE
Species: Mus musculus
Database: MSigDB 2026.2.Mm, Mammalian Phenotype Ontology
Description: deviation from the normal force opposing blood flow in the kidney blood vessels
Exact source: MP:0005529

Members (7):
- Agtr2 (angiotensin II receptor, type 2)
- Cybb (cytochrome b-245, beta polypeptide)
- Cyp4a14 (cytochrome P450, family 4, subfamily a, polypeptide 14)
- Mas1 (MAS1 proto-oncogene, G protein-coupled receptor)
- Nt5e (5' nucleotidase, ecto)
- Ptger3 (prostaglandin E receptor 3 (subtype EP3))
- Ptgs1 (prostaglandin-endoperoxide synthase 1)
